TNKS (Homo sapiens): relations recorded in curated interaction databases

TNKS interacts with ADPRS (IntAct/BioGRID) [PMID 32296183]; AMOT (BioGRID) [PMID 27521426]; AMOTL1 (BioGRID) [PMID 27521426]; AMOTL2 (BioGRID) [PMID 27521426]; ANKRD28 (IntAct/BioGRID) [PMID 23414517]; ANKS3 (BioGRID) [PMID 33961781]; AP2M1 (IntAct/BioGRID) [PMID 28514442, 33961781]; APC (BioGRID) [PMID 23277359]; ARHGEF40 (IntAct/BioGRID) [PMID 32203420]; AXIN1 (BioGRID) [PMID 25547115, 30472184, 31554794, 32698014]; AXIN2 (IntAct) [PMID 19759537]; BABAM1 (IntAct/BioGRID) [PMID 19615732, 26027929, 26186194, 26845027, 28514442, 30571846 and 1 more]; BARD1 (BioGRID) [PMID 28030839]; BLZF1 (IntAct/BioGRID) [PMID 21478859, 26186194, 28514442, 33961781]; BRCA1 (BioGRID) [PMID 26027929, 26845027]; CACNA1S (IntAct/BioGRID) [PMID 35044719]; CCDC85A (BioGRID) [PMID 33961781]; CCP110 (IntAct) [PMID 22699936]; CDKN1A (BioGRID) [PMID 36383218]; CELF5 (IntAct/BioGRID) [PMID 28514442, 33961781]; CENPJ (IntAct) [PMID 22699936]; CEP170 (IntAct/BioGRID) [PMID 26186194, 28514442]; CEP170P1 (BioGRID) [PMID 33961781]; CGREF1 (BioGRID) [PMID 33961781]; CHD1L (IntAct/BioGRID) [PMID 28514442, 33961781].
TNKS interacts with DISC1 (IntAct/BioGRID) [PMID 17043677, 31413325, 33961781]; DTNBP1 (IntAct/BioGRID) [PMID 35044719]; EIF4A1 (BioGRID) [PMID 29604130]; ENDOG (IntAct/BioGRID) [PMID 35044719]; EPHA1 (IntAct) [PMID 31413325]; EPM2AIP1 (IntAct/BioGRID) [PMID 32296183]; EPN3 (IntAct/BioGRID) [PMID 26186194, 28514442, 33961781]; FAM117B (IntAct/BioGRID) [PMID 28514442, 33961781]; FANCD2 (BioGRID) [PMID 21314979]; FNBP1 (BIND/IntAct/BioGRID) [PMID 14596906]; FTL (BioGRID) [PMID 33961781]; GAREM1 (BioGRID) [PMID 33961781]; GMDS (IntAct/BioGRID) [PMID 22645305, 28514442, 32698014, 33961781]; HEY1 (BioGRID) [PMID 27129302]; HIF1AN (IntAct/DIP/BioGRID) [PMID 17003112, 21251231, 26972000, 28514442, 33961781]; HNRNPM (IntAct/BioGRID) [PMID 35044719]; HOXB2 (IntAct) [PMID 35016035]; INAVA (IntAct/BioGRID) [PMID 29420262]; INPP5K (IntAct/BioGRID) [PMID 35044719]; KIF20A (IntAct/BioGRID) [PMID 26496610]; KLRG2 (IntAct/BioGRID) [PMID 28514442, 33961781]; LNPEP (IntAct/BioGRID/HPRD) [PMID 10988299, 11802774, 12080061]; LRP1 (IntAct/BioGRID) [PMID 28514442, 33961781]; LRRN2 (HPRD) [PMID 14596906]; MACROH2A1 (IntAct) [PMID 26373281].
TNKS interacts with MAPK8IP3 (IntAct/BioGRID) [PMID 28514442, 33961781]; MAVS (BioGRID) [PMID 35733260]; MCL1 (BioGRID/HPRD) [PMID 12475993]; MDC1 (BioGRID) [PMID 26845027]; MID1IP1 (BioGRID) [PMID 33961781]; MPDZ (BioGRID) [PMID 33961781]; NELFE (BioGRID) [PMID 29604130]; NUMA1 (IntAct/BioGRID/HPRD) [PMID 12080061]; OARD1 (IntAct/BioGRID) [PMID 32296183]; PAGE4 (BioGRID) [PMID 32698014, 33961781]; PCDH9 (BioGRID) [PMID 33961781]; PEX14 (BioGRID) [PMID 34079125]; PLCH2 (IntAct/BioGRID) [PMID 35044719]; POT1 (BioGRID/HPRD) [PMID 12768206]; PPL (BioGRID) [PMID 33961781]; PPP1R12B (BioGRID) [PMID 33961781]; PPP4R1L (BioGRID) [PMID 33961781]; PTEN (BioGRID) [PMID 25547115]; PYM1 (BioGRID) [PMID 33961781]; RAN (IntAct) [PMID 24855949]; RANBP9 (BioGRID) [PMID 34383978]; RAPGEF2 (BioGRID) [PMID 25332235]; RNF146 (IntAct/DIP/BioGRID) [PMID 21799911, 25327252, 29604130, 32698014]; RNF166 (IntAct/BioGRID) [PMID 26186194, 28514442, 33961781]; RNF4 (BioGRID) [PMID 29180619].
TNKS interacts with RTN2 (IntAct/BioGRID) [PMID 26186194, 28514442, 33961781]; RUNDC1 (IntAct/BioGRID) [PMID 35044719]; SDCBP (IntAct/BioGRID) [PMID 32296183]; SH3BP2 (BioGRID) [PMID 22153076]; SH3BP5 (IntAct/BioGRID) [PMID 17043677, 31413325, 34128958]; SH3BP5L (IntAct/BioGRID) [PMID 28514442, 33961781, 34128958]; SLC35A5 (IntAct/BioGRID) [PMID 26186194, 28514442, 33961781]; SLC9A8 (BioGRID) [PMID 33961781]; SOST (BioGRID) [PMID 33961781]; STK11 (BioGRID) [PMID 31554794]; STRN3 (BioGRID) [PMID 33961781]; TCL1A (IntAct/BioGRID) [PMID 32296183]; TERF1 (IntAct/BioGRID/HPRD) [PMID 9822378, 11739745, 11802774, 11854288, 12080061, 15133513 and 9 more]; TERF2 (BioGRID) [PMID 20811636]; TINF2 (IntAct/BioGRID) [PMID 15133513, 28514442, 33961781]; TMEM44 (IntAct/BioGRID) [PMID 28514442, 33961781]; TNIK (BioGRID) [PMID 17043677]; TNKS1BP1 (IntAct/BioGRID/HPRD) [PMID 11854288, 12080061]; TNKS2 (HPRD) [PMID 11802774]; TNS2 (BioGRID) [PMID 28675297]; TRIM25 (BioGRID) [PMID 29117863]; UBASH3B (IntAct/BioGRID) [PMID 32296183]; UIMC1 (BioGRID) [PMID 26845027]; UPF3A (BioGRID) [PMID 33961781]; USP25 (IntAct/BioGRID) [PMID 28619731, 30472184, 35914814].
TNKS interacts with VIRMA (BioGRID) [PMID 29507755]; VPS33A (HPRD) [PMID 11382755]; XPO1 (BioGRID) [PMID 26673895]; XRCC6 (IntAct/BioGRID) [PMID 30021884]; ZNRD2 (IntAct/BioGRID) [PMID 28514442, 33961781].
TNKS is in a complex with POT1 (CORUM) [PMID 15316005]; TERF1 (CORUM) [PMID 12080061, 15133513, 15316005]; TERF2 (CORUM) [PMID 15316005]; TERF2IP (CORUM) [PMID 15316005]; TINF2 (CORUM) [PMID 15133513, 15316005]; TNKS2 (CORUM) [PMID 12080061].